# Diamond-Blackfan anemia 10

Organism: Xenopus laevis
Source: Alliance of Genome Resources disease annotations
Evidence codes: IEA electronic annotation

A Diamond-Blackfan anemia that has material basis in heterozygous mutation in the RPS26 gene on chromosome 12q13.2.

Associated genes (2):
- rps26.S (ribosomal protein S26 S homeolog): implicated via orthology, IEA based on RPS26 (Hsa)
- rps26.L (ribosomal protein S26 L homeolog): implicated via orthology, IEA based on RPS26 (Hsa)

Identifier: DOID:0111888
Synonyms: DBA10; RPS26-RELATED CONDITION; RPS26-related Diamond-Blackfan anemia
Parent terms: is a autosomal dominant disease; is a Diamond-Blackfan anemia
